Paleosuchus palpebrosus: curated Gene Ontology annotations
Source: UniProt-GOA
Evidence codes: ISS sequence or structural similarity

ATP hydrolysis activity (molecular function, GO:0016887)
- TCP1 (T-complex protein 1 subunit alpha): enables, ISS
